Organism: Candida albicans SC5314
Source: Gene Ontology annotations
Aspect: molecular function
Evidence codes: IBA biological aspect of ancestor

Genes annotated directly (2):
- CHA1 (Cha1p): enables, IBA
- CAALFM_C306280WA: enables, IBA

GO term: L-serine ammonia-lyase activity
Catalysis of the reaction: L-serine = pyruvate + NH4+.
Identifier: GO:0003941
Synonyms: L-serine deaminase activity; L-serine hydro-lyase (deaminating) activity
Parent terms: is a ammonia-lyase activity
